Transcription factor: VEZF1 (vascular endothelial zinc finger 1)
Species: Homo sapiens
Database: ChEA3 tissue library, brain
Content: genes co-expressed with the factor in samples of this tissue

Co-expressed genes (300):
CHD7, NONO, MKI67, TMPO, ZNF462, SMC3, IDH1, SRSF3, RBMX, TUBB, H3-3B, LRRN1, HNRNPDL, CBX5, HMGB2, CKS2, NREP, NUSAP1, TRIM24, JPT1, DCAF7, H2AZ1, WEE1, PAICS, HMGN2,
SMARCC1, LBR, SINHCAF, ARID2, VANGL2, SRSF10, TUBA1A, SALL1, DCC, SYNE2, DACH1, LCOR, TET1, TOX3, REST, SMC4, RFX4, TOP2A, PRPF40A, ECT2, CASP2, NUP205, HMGB1, TMSB15A, HDAC2,
TOB1, AKAP13, ACVR2B, ARID1A, THRAP3, USP3, CNOT9, FDFT1, TGIF1, KDM1A, PBRM1, CENPK, HNRNPR, HNRNPA1, TIA1, TGFBR1, KIF23, ODC1, HNRNPA2B1, ZNF286A, AGO1, DLG5, FOXM1, RBPJ, IGF2BP2,
ADNP, HNRNPC, EZH2, KIF11, NUP107, YTHDF2, MAPK1IP1L, CKAP2, KAT6A, EEF1A1, SET, PTTG1, HMGA2, NBPF14, ILF2, CENPE, ASPM, BAZ1A, PHIP, NHSL1, BZW1, FUBP1, PCLAF, CNOT1, RRM1,
XRCC5, C4orf46, H3P6, GLI3, CSRP2, BARD1, BTF3L4, PHACTR4, ST8SIA2, G3BP1, SOX11, MTF2, EBF2, EIF2S3, RAI14, BCOR, KDM5B, SKA2, EIF3E, NES, HNRNPH3, FANCI, EFNB2, ZNF738, TEAD1,
SRP9, KIAA0586, RACGAP1, NFIB, KIF2C, RP11-460G11.2, IGF2BP3, FANCD2, STMN1, BRIP1, WTAP, KIF4A, SQLE, DDX5, FOXN4, PIF1, PROSER1, KIF14, RBM8A, F2R, PHF6, CD24, NDC80, TCF12, PHF21B,
SIN3A, NCBP2, BUB1, GJC1, NFIA, ARHGAP11A, TP53INP1, ZSWIM6, RP11-476J6.1, ZNF286B, CSE1L, DHX15, ZNF516, FZD3, RPLP0, SLC5A1, TPX2, NUP155, GNAI3, NXN, TCF23, APEX1, BCL11A, RFX3, CCDC14,
RPS15A, AURKB, KNTC1, CCNB2, MAD2L1, CDKAL1, RPL31P53, UGT2A1, CTCF, RTKN2, SEPTIN11, CSNK1A1, SRSF6, N4BP2, TP53, TRIB2, UBE2T, EIF4EBP2, SLX4IP, VRK1, HELLS, CBX2, SARNP, RP13-619I2.2, MEX3A,
LIPG, TCERG1, ZNF618, KIF20B, RDX, NCAPD2, PLIN2, IGF1R, EIF3L, CEP135, ZNF677, NEMP1, ZNF532, CREB1, ANTXR2, XRN2, BIRC5, CSTF1, IL17RD, SGO1, SLC16A1, SUMO2, PRKDC, SLCO5A1, CKAP2L,
RBM4, KHDRBS1, HNRNPA0, SUPT16H, SEPTIN2, EXOSC8, TMEM236, GSE1, SPC25, MMADHC, RPL5, TRA2B, CHRNB4, VCAN, ZNF410, SPRY1, BZW2, MAPRE1, CDK1, HMMR, GDI2, GAS2L3, ADAM3A, ZC3H12C, CDK6,
MTPAP, ZBTB10, NIPBL, EYA3, RPS11, CDCA2, KAT6B, RPL3, UBE2G1, MPPED2, PRKX, CENPF, IGHV3-38, PAPOLA, MCM10, PRKD3, SPC24, CPN2, WDR62, NUP43, TCF4, KIAA1958, LSM12, E2F5, RBM39,
RPS3, RBP1, FNBP1L, TET2, THUMPD1, NCAPD3, PTGFRN, GNG5, OR11M1P, KIF18A, PPP6R3, KNSTRN, ZNF117, DMRT3, ZNF124, SOX4, HJURP, SUPT20H, RPAIN, BUB1B, TECRL, NEDD1, HBP1, ING3, THOC2
